OGFR
Homo sapiens, miEAA, NPInter mature

microRNAs (3):
hsa-miR-505-3p, hsa-miR-744-3p, hsa-miR-615-3p
